Relations of Homo sapiens ABCC4 in curated interaction databases, through Pathway Commons

ABCC4 interacts with ATP2B2 (IntAct/BioGRID) [PMID 28514442, 33961781]; C3orf52 (BioGRID) [PMID 33961781]; CD63 (BioGRID) [PMID 33961781]; CFTR (BioGRID) [PMID 18045536]; CMKLR1 (BioGRID) [PMID 33961781]; CMTM5 (BioGRID) [PMID 33961781]; CRELD1 (BioGRID) [PMID 33961781]; CTXN1 (BioGRID) [PMID 33961781]; CX3CL1 (BioGRID) [PMID 33961781]; DAG1 (IntAct) [PMID 30914516]; EDAR (BioGRID) [PMID 33961781]; EIF2AK2 (HPRD) [PMID 10684936]; ERBIN (BioGRID) [PMID 15123239]; ESR2 (BioGRID) [PMID 29509190]; H1-1 (IntAct/BioGRID) [PMID 30021884]; HAX1 (BioGRID) [PMID 20171186]; HNRNPL (BioGRID) [PMID 28611215]; KDSR (BioGRID) [PMID 33961781]; LGALS3 (IntAct/BioGRID) [PMID 26186194, 28514442, 33961781]; LGALS8 (IntAct/BioGRID) [PMID 26186194, 28514442, 33961781]; LGALS9 (BioGRID) [PMID 33961781]; LGALS9B (BioGRID) [PMID 33961781]; LGALS9C (IntAct/BioGRID) [PMID 26186194, 28514442, 33961781]; LPAR1 (BioGRID) [PMID 26186194]; LRTM2 (BioGRID) [PMID 33961781].
ABCC4 interacts with MAX (BIND) [PMID 12808131]; MPP1 (IntAct/BioGRID) [PMID 29146910]; MS4A15 (BioGRID) [PMID 33961781]; MYC (BIND) [PMID 12808131]; NAT8B (BioGRID) [PMID 33961781]; NHERF1 (BioGRID) [PMID 18045536, 18559527]; NHERF2 (BioGRID) [PMID 18045536, 33961781]; OPRL1 (BioGRID) [PMID 33961781]; OR10H1 (BioGRID) [PMID 33961781]; OR10H2 (BioGRID) [PMID 33961781]; OR10S1 (BioGRID) [PMID 33961781]; PDZK1 (BioGRID) [PMID 18045536, 28514442, 33961781]; PDZK1P1 (IntAct) [PMID 28514442]; PIGH (BioGRID) [PMID 33961781]; PLEKHA4 (BioGRID) [PMID 31091453]; RAB7A (BioGRID) [PMID 34432599]; RBPMS (HPRD) [PMID 16189514]; REEP5 (IntAct/BioGRID) [PMID 28514442, 33961781]; RXFP1 (BioGRID) [PMID 33961781]; S1PR4 (BioGRID) [PMID 33961781]; SAYSD1 (BioGRID) [PMID 33961781]; SCRIB (IntAct) [PMID 24550280]; SLC30A2 (BioGRID) [PMID 33961781]; SLC4A8 (IntAct/BioGRID) [PMID 28514442, 33961781]; SNTA1 (BioGRID) [PMID 18045536].
ABCC4 interacts with SNX27 (BioGRID) [PMID 22411990, 31541095, 34315543]; TGOLN2 (BioGRID) [PMID 35696571]; THAP1 (HPRD) [PMID 16189514]; TMEM128 (IntAct/BioGRID) [PMID 28514442, 33961781]; TMEM268 (BioGRID) [PMID 33961781]; TRIM25 (BioGRID) [PMID 29117863]; TRIM67 (BioGRID) [PMID 36215168]; TTYH1 (BioGRID) [PMID 33961781]; VIRMA (BioGRID) [PMID 29507755].